PD242879
Homo sapiens, Probes & Drugs

Targets (60):
- ROCK1 (Rho associated coiled-coil containing protein kinase 1): biochemical pActivity 6.6
- CDK8 (cyclin dependent kinase 8): biochemical pActivity 7.6
- IKBKE (inhibitor of nuclear factor kappa B kinase subunit epsilon): biochemical pActivity 4.7
- LRRK2 (leucine rich repeat kinase 2): biochemical pActivity 6.4
- GRK5 (G protein-coupled receptor kinase 5): biochemical pActivity 4.8
- PRKX (protein kinase cAMP-dependent X-linked catalytic subunit): biochemical pActivity 5.2
- MST1R (macrophage stimulating 1 receptor): biochemical pActivity 4.9
- CSF1R (colony stimulating factor 1 receptor): biochemical pActivity 4.5
- PTK2 (protein tyrosine kinase 2): biochemical pActivity 4.6
- LIMK1 (LIM domain kinase 1): biochemical pActivity 4.1
- PIM1 (Pim-1 proto-oncogene, serine/threonine kinase): biochemical pActivity 5.1
- RET (ret proto-oncogene): biochemical pActivity 4.4
- LTK (leukocyte receptor tyrosine kinase): biochemical pActivity 5.5
- CDK9 (cyclin dependent kinase 9): biochemical pActivity 6.15
- AURKA (aurora kinase A): biochemical pActivity 4.8
- DYRK1A (dual specificity tyrosine phosphorylation regulated kinase 1A): biochemical pActivity 7.4
- ALK (ALK receptor tyrosine kinase): biochemical pActivity 4.9
- JAK3 (Janus kinase 3): biochemical pActivity 4.2
- RPS6KA3 (ribosomal protein S6 kinase A3): biochemical pActivity 4.9
- FLT1 (fms related receptor tyrosine kinase 1): biochemical pActivity 4.5
- GSK3B (glycogen synthase kinase 3 beta): biochemical pActivity 5.4
- TYRO3 (TYRO3 protein tyrosine kinase): biochemical pActivity 4.1
- PRKCQ (protein kinase C theta): biochemical pActivity 6.9
- LCK (LCK proto-oncogene, Src family tyrosine kinase): biochemical pActivity 4.2
- CAMK2A (calcium/calmodulin dependent protein kinase II alpha): biochemical pActivity 4.9
- FGFR1 (fibroblast growth factor receptor 1): biochemical pActivity 4.3
- TBK1 (TANK binding kinase 1): biochemical pActivity 4.4
- JAK2 (Janus kinase 2): biochemical pActivity 5.1
- PAK4 (p21 (RAC1) activated kinase 4): biochemical pActivity 4.1
- CLK2 (CDC like kinase 2): biochemical pActivity 7.2
- IGF1R (insulin like growth factor 1 receptor): biochemical pActivity 4.4
- MAP2K1 (mitogen-activated protein kinase kinase 1): biochemical pActivity 5.0
- MAPK9 (mitogen-activated protein kinase 9): biochemical pActivity 4.7
- MAP2K2 (mitogen-activated protein kinase kinase 2): biochemical pActivity 5.0
- NTRK2 (neurotrophic receptor tyrosine kinase 2): biochemical pActivity 4.1
- KDR (kinase insert domain receptor): biochemical pActivity 5.2
- PRKAA1 (protein kinase AMP-activated catalytic subunit alpha 1): biochemical pActivity 4.7
- AURKB (aurora kinase B): biochemical pActivity 5.0
- CSNK1A1 (casein kinase 1 alpha 1): biochemical pActivity 5.1
- PRKD3 (protein kinase D3): biochemical pActivity 5.6
- MET (MET proto-oncogene, receptor tyrosine kinase): biochemical pActivity 4.5
- TNK2 (tyrosine kinase non receptor 2): biochemical pActivity 4.3
- ACVR1 (activin A receptor type 1): biochemical pActivity 5.4
- PDGFRA (platelet derived growth factor receptor alpha): biochemical pActivity 4.5
- GSK3A (glycogen synthase kinase 3 alpha): biochemical pActivity 5.4
- DAPK3 (death associated protein kinase 3): biochemical pActivity 5.7
- ABL1 (ABL proto-oncogene 1, non-receptor tyrosine kinase): biochemical pActivity 4.6
- PRKACA (protein kinase cAMP-activated catalytic subunit alpha): biochemical pActivity 5.6
- MAP4K4 (mitogen-activated protein kinase kinase kinase kinase 4): biochemical pActivity 5.6
- CDK7 (cyclin dependent kinase 7): biochemical pActivity 5.1
- CHEK1 (checkpoint kinase 1): biochemical pActivity 4.2
- MAPK8 (mitogen-activated protein kinase 8): biochemical pActivity 5.3
- PDGFRB (platelet derived growth factor receptor beta): biochemical pActivity 4.6
- TAOK1 (TAO kinase 1): biochemical pActivity 4.3
- CDK5 (cyclin dependent kinase 5): biochemical pActivity 6.9
- FYN (FYN proto-oncogene, Src family tyrosine kinase): biochemical pActivity 4.1
- DYRK1B (dual specificity tyrosine phosphorylation regulated kinase 1B): biochemical pActivity 7.9
- CAMK1D (calcium/calmodulin dependent protein kinase ID): biochemical pActivity 4.8
- CLK4 (CDC like kinase 4): biochemical pActivity 8.7
- MAP4K2 (mitogen-activated protein kinase kinase kinase kinase 2): biochemical pActivity 5.4
